Organism: Homo sapiens
Source: Probes & Drugs

Targets (4):
- COMT (catechol-O-methyltransferase): biochemical pActivity 4.35
- HTT (huntingtin): biochemical pActivity 5.15
- RORC (RAR related orphan receptor C): biochemical pActivity 5.18
- SLC6A2 (solute carrier family 6 member 2): biochemical pActivity 5.21

Compound: TILIQUINOL
